Non-Transfusion Dependent Thalassaemia
Homo sapiens, Harmonizome dataset DisGeNET Gene-Disease Associations

Link: https://www.disgenet.org/browser/0/1/0/C3805143
Set type: disease
Association: gene-disease associations curated from genetic association studies
Measurement: genetic association by data aggregation from genome-wide association and other genetic association studies

Genes (9):
ENO2, EPO, ERFE, GDF15, GPT, HAMP, PGF, S100B, TFRC
